Organism: Drosophila melanogaster
Source: Alliance of Genome Resources curated wild-type expression

Genes expressed here (7):
- Sdc (Syndecan): (embryonic stage 15, RNA in situ) PMID:21565181; (embryonic stage 14, RNA in situ) PMID:21565181; 1 more
- sd (scalloped): (embryonic stage 13, in situ reporter) PMID:18987343; (embryonic stage 16, in situ reporter) PMID:18987343; 2 more
- Sur (Sulfonylurea receptor): (embryonic stage 16, in situ reporter) PMID:22119843
- H15 (H15): (adult stage, in situ reporter) PMID:19074289
- Dys (Dystrophin): (adult stage, immunohistochemistry) PMID:18221418
- Hand (hand): (pharate adult stage P12(ii), in situ reporter) PMID:20371351; (pharate adult stage P15(ii), in situ reporter) PMID:20371351; 20 more
- tin (tinman): (pupal stage P7, in situ reporter) PMID:16432241; (pharate adult stage, in situ reporter) PMID:16432241; 43 more

Further genes annotated to more specific terms (15):
Mef2, tup, vkg, CG5080, jumu, rau, unc-5, crp, phu, Antp, prc, abd-A, Tg, loh, Traf4

Structure: cardial cell
Cell that forms the wall of the dorsal vessel. They are arranged in two medial rows connected by ventral and dorsal adhesion zones, leaving a central lumen (Medioni et al., 2008).
Identifier: FBbt:00007319
Synonyms: cardiac cell; cardiomyocyte
Parent terms: is a dorsal vessel wall cell; part of dorsal vessel
Child terms with annotated genes: larval cardial cell (17); adult cardial cell (1); ostial cell (1); intracardial valve cell (1)
